GO term: lncRNA binding
Species: Candida albicans SC5314
Database: Gene Ontology annotations
Description: Binding to a long noncoding RNA (lncRNA).
Identifier: GO:0106222
Synonyms: long noncoding RNA binding
Parent terms: is a RNA binding
Aspect: molecular function
Evidence codes: IEA electronic annotation

Genes annotated directly (1):
- CAALFM_C700250CA (uncharacterized protein): enables, IEA
